Disease: common variable immunodeficiency 2
Species: Homo sapiens
Database: Rat Genome Database disease ontology annotations
Description: A common variable immunodeficiency that has material basis in heterozygous, homozygous, or compound heterozygous mutation in the TNFRSF13B gene, which encodes the transmembrane activator and CAML interactor (TACI), on chromosome 17p11.2.
Identifier: DOID:0081145
Synonyms: antibody deficiency due to TACI defect; CVID2; HYPOGAMMAGLOBULINEMIA DUE TO TACI DEFICIENCY
Parent terms: is a autosomal dominant disease; is a autosomal recessive disease; is a common variable immunodeficiency
Evidence codes: IAGP association of genotype and phenotype

Genes annotated directly (2):
- CR2 (complement C3d receptor 2): IAGP from ClinVar PMID:25741868
- TNFRSF13B (TNF receptor superfamily member 13B): IAGP from ClinVar; IAGP from OMIM; IAGP from ClinVar PMID:1600708; 19 more
